Transcription factor: CRX (cone-rod homeobox)
Species: Homo sapiens
Database: ChEA3, Enrichr query co-occurrence library
Content: the 300 genes that most often appear with the factor in gene lists submitted for enrichment analysis

Co-occurring genes (296):
EGR1, FOS, BHLHE40, MELTF, PTP4A3, OTX2, NR5A1, KCNH4, EFNA2, TINAGL1, MYC, TFAP2A, DLEC1, NPPC, CACNA1A, NEUROD1, EGR2, MYB, PAX6, FZD9, STAT3, SOX2, TCF7L2, HNF4A, PDE6A,
PITX2, SLC6A2, PRDM1, LPAR1, CEBPB, PPARG, RUNX1, ETS1, SOX9, DPYSL2, GLI2, TFAP2B, JUN, CEBPD, JUND, COL1A1, ZEB1, MOCOS, FOXA1, FANCA, NCOA3, GATD3, ESR1, GATA3, NANOG,
NRL, E2F1, ABCA4, ADH7, KLF4, PPARA, ZIC2, LOXL2, S100G, JUNB, ZIC3, ESRRG, APOE, LGALSL, TEAD1, FOXA2, ABCA1, CHRNB4, THRB, HOOK2, RUNX2, NR3C1, MECOM, SRF, NR4A1,
COLEC11, TCF7L1, TFAP2C, PTGS2, RXRG, HSPB1, CEBPA, ETV4, POU1F1, FOSL1, TP53, DDR2, NR4A2, CXCL10, FOXO3, ESR2, ONECUT1, DUSP12, SPIB, CREB1, PAX5, ZIC1, EGFR, INSM1, CCND1,
IRF1, SMAD3, FOXC1, GDF15, CADPS2, KHSRP, ISL1, WT1, CCL2, VDR, AIPL1, BRCA1, RORB, CTDSP2, NR5A2, ATF3, LHX2, CPA4, CXXC1, FGFR1, GNPDA1, PITX1, HMGA1, GATA2, NFE2,
CXCR4, RNF7, LHX3, CDX2, RORA, IGF1, FN1, STAT1, HOOK1, LIN28A, POU3F2, SOX11, EN2, FOXC2, GFI1, THBS1, NFIA, CHEK2, FOSB, LPL, AURKB, ESRRB, MYCN, TULP1, HHAT,
STAT4, MSX1, NR2E3, NR2F1, POLR2D, PXDN, IGFBP3, GATA4, LRIG1, CDH19, MAFB, ID3, IRF7, GATA1, SREBF2, SOCS3, TBR1, FLI1, TET1, HESX1, PRKRA, PLPPR3, CCN2, SPI1, SNAI1,
VSIG2, CDKN2B, FOXK1, GNB3, FADS1, DACH1, SP1, SERPINE1, LEF1, PDHX, MITF, GLI3, SLURP1, POU5F1, MOG, SOX5, EOMES, GRIK5, SREBF1, POU4F1, PPP2R2B, CELSR1, ACTB, NFIC, ATCAY,
PGF, YY1, NFATC1, NGF, PPARGC1A, PTPRZ1, CNN1, SMIM29, ABCB1, CDKN1A, PDE6B, TBX3, COL2A1, PDPK1, CYP21A2, PAX3, TAL1, HES2, HNF1A, FGFR2, MYOD1, CALB2, SLC7A5, HIF1A, PAX2,
PBX1, CP, CRYAB, GNAT1, BIRC5, SP4, TGFBI, SLC2A1, FRZB, TNC, KIT, LDHA, C3, MYBL2, LHX5, GBX2, CHD6, NAPSA, IRF2, CRABP1, EMX2, CD44, RXRA, PROX1, LMX1B,
SNAP25, TGM2, HSPG2, ARID4A, CSTB, SIX6, VCAN, KLF5, GAD1, HNF4G, DMTF1, ABCC9, GC, NFIX, RTBDN, SOX4, GATA6, MAP1B, PNKD, POLR1B, LGALS12, EBF1, RCVRN, C1QTNF1, MRPS7,
NFIL3, ETS2, RARA, PSMA7, COL11A1, DMBX1, MLF2, CNGB1, EPHA2, DNPEP, ZEB2, SLC7A11, TRAF3, RUNX3, IL6, ATP1B2, CADPS, SOX10, ATF4, SOAT2, BCL6
